Organism: Schizosaccharomyces pombe
Source: Gene Ontology annotations
Aspect: molecular function
Evidence codes: IDA direct assay

Genes annotated directly (1):
- zfs1 (zinc finger protein): enables, IDA (part of nuclear-transcribed mRNA poly(A) tail shortening) PMID:30601114

GO term: exoribonuclease activator activity
Binds to and increases the activity of an exoribonuclease.
Identifier: GO:0044692
Parent terms: is a ribonuclease activator activity
